histone H3K9 deacetylase activity, NAD-dependent
Rattus norvegicus, Gene Ontology annotations

Catalysis of the reaction: histone H3 N6-acetyl-L-lysine (position 9) + NAD+ + H2O = histone H3 L-lysine (position 9) + 2''-O-acetyl-ADP-D-ribose + nicotinamide. This reaction transfers an acetyl group attached to a lysine residue in H3K9 to NAD, producing nicotinamide.

Identifier: GO:0046969
Synonyms: NAD-dependent H3-K9 histone deacetylase activity; NAD-dependent histone deacetylase activity (H3-K9 specific); NAD-dependent histone H3K9 deacetylase activity
Parent terms: is a histone deacetylase activity, NAD-dependent; is a histone H3K deacetylase activity
Aspect: molecular function
Evidence codes: IBA biological aspect of ancestor; IEA electronic annotation; ISO sequence orthology

Genes annotated directly (2):
- Sirt1 (sirtuin 1): enables, IBA; ISO
- Sirt6 (sirtuin 6): enables, IEA; ISO
